Disease: Noonan syndrome 5
Species: Danio rerio
Database: Alliance of Genome Resources disease annotations
Description: A Noonan syndrome that has material basis in mutation in the RAF1 gene.
Identifier: DOID:0060583
Synonyms: NS5
Parent terms: is a autosomal dominant disease; is a Noonan syndrome
Evidence codes: IEA electronic annotation

Associated genes (2):
- raf1a (Raf-1 proto-oncogene, serine/threonine kinase a): implicated via orthology, IEA based on RAF1 (Hsa), Raf1 (Mmu)
- raf1b (Raf-1 proto-oncogene, serine/threonine kinase b): implicated via orthology, IEA based on RAF1 (Hsa), Raf1 (Mmu)
